Organism: Homo sapiens
Source: GeneSigDB
Tissue: Viral
Study organism: Human
Platform: RT-PCR
Source paper: PMID 18317805, Table11

Genes (4):
TBP, B2M, GAPDH, ACTB

Signature: Viral_Gao08_5genes
Table 1 Name and function of genes selected
